# embryonic/larval esophagus

Organism: Drosophila melanogaster
Source: FlyBase phenotype annotations (phenotypic class, or the anatomical structure affected)

Region of the embryonic/larval foregut posterior to the pharynx and anterior to the proventriculus. It has an approximately uniform diameter and is much narrower than the pharynx.

Genes whose perturbation gives this phenotype (9):
- br (broad): br<2Bc-2> (prepupal stage) PMID:12297099
- crb (crumbs): crb<8F105> (embryonic stage) PMID:8155580
- croc (crocodile): croc<5F59> (embryonic stage) PMID:7915837
- fand (fandango): fand<unspecified> (embryonic stage) PMID:9927461
- fkh (fork head): fkh<6> (embryonic stage) PMID:28305430; fkh<3> (embryonic stage) PMID:28305430; fkh<2> (embryonic stage) PMID:28305430; 1 more
- hkb (huckebein): hkb<2> (embryonic stage) PMID:7915837
- thr (three rows): thr<unspecified> (embryonic stage) PMID:9927461
- tor (torso): tor<4> (embryonic stage) PMID:7915837
- wal (walrus): wal<k14036> (embryonic stage) PMID:9927461

Identifier: FBbt:00001870
Synonyms: larval esophagus; larval oesophagus
Parent terms: is a esophagus; part of embryonic/larval foregut
